Organism: Mus musculus
Source: Enrichr library miRTarBase 2017
Set type: experimentally supported targets of a microRNA
Resource: http://mirtarbase.mbc.nctu.edu.tw/

Genes (365):
Peg3, Ing1, Cd164, Scn1a, Csnk1g1, Pde4dip, Sh3rf1, Nipa2, Slc36a4, Oprl1, C20ORF194, Epb41, Col9a3, Trim44, Ap1s2, Ptgfrn, ZNF446, Arl6ip1, Cyrib, Nsd1, Sgtb, Pnkd, B4galt6, Dll4, Zfp36l1,
Mier3, Rps6ka3, Tmem245, Gria2, Pgr, Kif5c, Ints12, Mtdh, Prr14l, Nras, Nsg1, Fam43a, Setd5, Zdhhc21, Hmgcll1, Arid4b, Gon7, Pigh, C1ql3, Rps6ka5, Ucp2, Wwp1, Pgam5, Lrrc55, Mtf1,
Tspan7, Ptprd, Adamts3, Herc2, Myh9, Samd4, Jakmip2, Zbtb39, Camk2n1, Ide, Kcnj6, Lrp6, Gabrb2, Nr3c1, Lrp8, Ppfibp1, Neto2, Cdc37l1, Acp2, Slc6a15, Tnrc6b, Aff4, Magi2, Zhx3, Cep170b,
Rmnd5a, Atp6v1g2, Oga, Gpt2, Coasy, Fem1b, Peli1, Selenoi, Kpna3, Vezt, Ptpa, Grk5, Jph4, Slc35a5, Rsf1, Pde7a, Entr1, Pgm2l1, Gpm6b, Camk4, Zdhhc20, Bcl7c, Pakap, Slc30a4, Akt3,
Nid1, Ptp4a2, Celf2, Glce, Ythdf3, Cd300a, Pdzd8, Daglb, Usp45, Myh10, Capn7, Zfp711, Pfn2, Ccne2, C3ORF58, Tenm3, Arpp19, Spag9, Reep4, Dag1, Cep350, Fam117b, Gnai2, Grm5, Plekha1,
Slc16a1, ZNF174, Gskip, Stxbp6, Bdp1, Sec61a2, Baz2b, Pnn, Ppm1l, Araf, Mbnl1, Arglu1, Shmt1, Il18r1, St8sia4, Prdm1, Spast, Adgra3, Rgs8, Atp8b2, Mecp2, Akap14, Grk4, Kcnc2, Trp53inp1,
Alg2, Zfp655, Cyria, Sema6d, Tcp11l2, Ybx3, Avl9, Tspan2, Cox4i1, Cyb5b, Chd7, Xpr1, Hsdl2, Afap1, Tshb, Nacc2, Btbd3, Tbc1d5, Cotl1, Trim37, Hells, Slc7a1, Ywhag, Enc1, Atp2a2,
Arid5b, Epha4, Ehbp1, Scn2a, Zfhx3, Dpy19l1, Papolg, Nfib, Wdr82, Ppargc1b, Sv2b, Eno2, Fnip1, Amer1, Cdk13, Antxr1, Pcdhb15, Pafah1b2, Dnajc3, Tspyl1, Yeats4, Vps26b, Unc5c, Nlgn1, Mcl1,
B4galt5, Mtmr6, Nabp1, Cacng7, Ppp3r1, Ifngr1, Bach1, Pttg1ip, Epb41l1, Rev3l, Robo2, Pank3, Slc6a6, Kif21a, Igsf11, Slc7a11, Ncam1, Rabgap1l, Smap1, ZNF25, Lhx1, Cpox, Lhfpl2, Scara5, Gnao1,
Adam22, Slain1, Ankrd52, Pitpnc1, Nek4, Samd8, Tmc7, Six4, Pcdh17, Itpa, Sobp, Abat, Dap, Apc, Lrrc57, Vopp1, Gpr63, Dio2, Lemd3, Arfip1, Sema6a, Phactr3, Grb10, Snip1, Blcap,
Ppp3ca, Nsd3, Zmym2, Slc35e1, Lsamp, Skp1, Cry2, Map3k5, Pigk, Sap30, Omg, Sfmbt1, Fnip2, Rnf24, Cpeb4, Hoxb3, Arid1a, Adnp, Ddx17, Scn8a, Frmpd1, Becn1, Dlgap2, Lix1, Snx18,
Wdr89, Gigyf2, Tnik, Nr2c1, Gid4, Twsg1, Trip12, Rtn4r, Arl15, Vat1l, Cdk19, Osmr, Nfat5, Rnf157, Acap3, Homer2, Map3k1, Adam9, Riok3, Slc29a3, Nhsl2, Celf5, Camk2d, Csf1, Acap2,
Lpar3, Ipcef1, Azin1, Pitpna, Pheta1, Med17, Helz, Strip1, Gpcpd1, Nfatc3, Egln2, Cars1, Gnpat, Lancl1, Pitpnm2, Klhdc2, Mycn, Igf1r, Srsf7, Tnrc6c, Eif4g2, Galnt7, Slc7a5, Sox4, Csnk2a1,
Ddit4, Hipk1, Serpine1, Fam227a, Zbtb34, Lig3, Dlg5, Ythdc1, Slc39a10, Lpgat1, Snx27, Fndc3b, Rrad, Znrf1, Klf2, Usp2, Gpm6a, Ankrd17, Necab1, Nalf1, Mcf2l, Khnyn, Wdr44, Zkscan3, Insig2,
Slc25a14, Ptrhd1, Kif5b, Neto1, Pggt1b, P4ha2, Rc3h2, Adarb1, Qki, Qser1, Tomm70a, Ski, Plxna2, Pcdhga11, Ptprz1

Gene set: mmu-miR-30e-5p
